microRNA set: positive regulation of NAD+ ADP-ribosyltransferase activity (GO:1901666)
Species: Homo sapiens
Database: miEAA, GO Annotations indirect mature

microRNAs (23):
- hsa-miR-122-5p
- hsa-miR-15b-5p
- hsa-miR-130a-3p
- hsa-miR-663a
- hsa-miR-146a-5p
- hsa-miR-574-3p
- hsa-miR-324-3p
- hsa-miR-185-5p
- hsa-miR-144-3p
- hsa-miR-21-5p
- hsa-miR-24-3p
- hsa-miR-106a-5p
- hsa-miR-422a
- hsa-miR-29b-3p
- hsa-miR-675-5p
- hsa-miR-29b-1-5p
- hsa-miR-590-5p
- hsa-miR-93-5p
- hsa-miR-633
- hsa-miR-19b-3p
- hsa-miR-744-5p
- hsa-miR-17-5p
- hsa-miR-211-5p
